Organism: Homo sapiens
Source: Harmonizome dataset Reactome Pathways 2024
Set type: pathway
Association: protein-pathway associations from curated pathways
Measurement: association by literature curation

Genes (29):
- ZDHHC2 (zDHHC palmitoyltransferase 2)
- ADRA2A (adrenoceptor alpha 2A)
- SFTPA1 (surfactant protein A1)
- SFTPD (surfactant protein D)
- CKAP4 (cytoskeleton associated protein 4)
- DMBT1 (deleted in malignant brain tumors 1)
- CCDC59 (coiled-coil domain containing 59)
- SFTPC (surfactant protein C)
- PGA3 (pepsinogen A3)
- SLC34A2 (solute carrier family 34 member 2)
- ADGRF5 (adhesion G protein-coupled receptor F5)
- ABCA3 (ATP binding cassette subfamily A member 3)
- P2RY2 (purinergic receptor P2Y2)
- PGA5 (pepsinogen A5)
- CSF2RA (colony stimulating factor 2 receptor subunit alpha)
- ADRA2C (adrenoceptor alpha 2C)
- PGA4 (pepsinogen A4)
- NAPSA (napsin A aspartic peptidase)
- SFTPB (surfactant protein B)
- CSF2RB (colony stimulating factor 2 receptor subunit beta)
- ADORA2A (adenosine A2a receptor)
- SLC34A1 (solute carrier family 34 member 1)
- TTF1 (transcription termination factor 1)
- ADA2 (adenosine deaminase 2)
- CTSH (cathepsin H)
- LMCD1 (LIM and cysteine rich domains 1)
- ADORA2B (adenosine A2b receptor)
- SFTPA2 (surfactant protein A2)
- GATA6 (GATA binding protein 6)

Gene set: Surfactant metabolism
Link: https://reactome.org/PathwayBrowser/#/R-HSA-5683826
